# gga-miR-12230-5p

Organism: Gallus gallus
Source: miRDB v6.0
Method: targets predicted by MirTarget, scored from 50 to 100; a score above 80 is most likely real

Predicted targets, score 80 to 90 (50):
- MRPS7 (mitochondrial ribosomal protein S7)
- LONRF3 (LON peptidase N-terminal domain and ring finger 3)
- CCT2 (chaperonin containing TCP1 subunit 2)
- GARS (glycyl-tRNA synthetase)
- PTPN12 (protein tyrosine phosphatase, non-receptor type 12)
- FSHR (follicle stimulating hormone receptor)
- XKR6 (XK related 6)
- CHCHD3 (coiled-coil-helix-coiled-coil-helix domain containing 3)
- AHR2 (aryl hydrocarbon receptor 2)
- PTPRE (protein tyrosine phosphatase, receptor type E)
- LOC431003 (E3 ubiquitin-protein ligase KCMF1-like)
- AFF3 (AF4/FMR2 family member 3)
- LYPD2 (LY6/PLAUR domain containing 2)
- TSC22D2 (TSC22 domain family member 2)
- GSG2 (germ cell associated 2, haspin)
- MKL2 (MKL1/myocardin like 2)
- LOC421965 (B(0,+)-type amino acid transporter 1-like)
- NRP2 (neuropilin 2)
- PRR16 (proline rich 16)
- SNAI2 (snail family transcriptional repressor 2)
- ROCK2 (Rho associated coiled-coil containing protein kinase 2)
- PPP1R7 (protein phosphatase 1 regulatory subunit 7)
- KNOP1 (lysine rich nucleolar protein 1)
- CPS1 (carbamoyl-phosphate synthase 1)
- CHRNA6 (cholinergic receptor nicotinic alpha 6 subunit)
- GPR6 (G protein-coupled receptor 6)
- NANS (N-acetylneuraminate synthase)
- E2F5 (E2F transcription factor 5)
- PURG (purine rich element binding protein G)
- KYNU (kynureninase)
- ZNF407 (zinc finger protein 407)
- STRBP (spermatid perinuclear RNA binding protein)
- RBM47 (RNA binding motif protein 47)
- RAD51B (RAD51 paralog B)
- GNAZ (G protein subunit alpha z)
- IMP4 (IMP4 homolog, U3 small nucleolar ribonucleoprotein)
- RHOBTB3 (Rho related BTB domain containing 3)
- UBR1 (ubiquitin protein ligase E3 component n-recognin 1)
- ZFHX3 (zinc finger homeobox 3)
- SLC25A42 (solute carrier family 25 member 42)
- KCNG3 (potassium voltage-gated channel modifier subfamily G member 3)
- SHISA6 (shisa family member 6)
- MIB1 (mindbomb E3 ubiquitin protein ligase 1)
- BCLAF1 (BCL2 associated transcription factor 1)
- TUBE1 (tubulin epsilon 1)
- STS (steroid sulfatase)
- BICD2 (BICD cargo adaptor 2)
- BTBD11 (BTB domain containing 11)
- GCG (glucagon)
- RAD21 (RAD21 cohesin complex component)

Predicted targets, score 90 to 100 (9):
- TPM3 (tropomyosin 3)
- SIPA1L2 (signal induced proliferation associated 1 like 2)
- MYLK (myosin light chain kinase)
- TP53I11 (tumor protein p53 inducible protein 11)
- KDM4B (lysine demethylase 4B)
- NAPB (NSF attachment protein beta)
- SLC38A2 (solute carrier family 38 member 2)
- YWHAB (tyrosine 3-monooxygenase/tryptophan 5-monooxygenase activation protein beta)
- DTWD2 (DTW domain containing 2)

Transcript models since retired from RefSeq, score 80 or more (50):
XM_001233369, XM_001233571, XM_003641244, XM_003641637, XM_004936108, XM_004936109, XM_004938428, XM_004942758, XM_004943009, XM_004943012, XM_004945071, XM_004945962, XM_015274066, XM_015274067, XM_015274086, XM_015275345, XM_015275439, XM_015277237, XM_015282424, XM_015282427, XM_015283863, XM_015283950, XM_015283951, XM_015284394, XM_015284396,
XM_015284397, XM_015284398, XM_015289041, XM_015289042, XM_015289044, XM_015289639, XM_015289673, XM_015289675, XM_015290375, XM_015292547, XM_015294271, XM_015294274, XM_015294275, XM_015294276, XM_015294488, XM_015294492, XM_015294493, XM_015294792, XM_015295405, XM_015295406, XM_015295407, XM_015297468, XM_015300124, XM_015300127, XM_424684
